# phosphate ion uniporter activity

Organism: Bos taurus
Source: Gene Ontology annotations
Aspect: molecular function
Evidence codes: IEA electronic annotation; ISS sequence or structural similarity

Catalysis of the active transport of a phosphate ion across a membrane by a mechanism involving conformational change, where energy for active transport is derived from membrane potential if the solute is charged.

Genes annotated directly (2):
- UCP2 (uncoupling protein 2): enables, ISS; IEA
- SLC17A7 (solute carrier family 17 member 7): enables, ISS; IEA

Identifier: GO:0140787
Parent terms: is a phosphate transmembrane transporter activity; is a membrane potential driven uniporter activity
